RERFLCSQ1 LUNG
Homo sapiens, Enrichr library Cancer Cell Line Encyclopedia

Set type: genes highly expressed in a cancer cell line relative to other lines
Resource: https://portals.broadinstitute.org/ccle/home

Genes (77):
- FRMPD4 (FERM and PDZ domain containing 4)
- ABCF3 (ATP binding cassette subfamily F member 3)
- LRRC17 (leucine rich repeat containing 17)
- COL8A2 (collagen type VIII alpha 2 chain)
- UGT1A8 (UDP glucuronosyltransferase family 1 member A8)
- TMEM92 (transmembrane protein 92)
- DCLK2 (doublecortin like kinase 2)
- CEMIP (cell migration inducing hyaluronidase 1)
- MFN1 (mitofusin 1)
- ADAM12 (ADAM metallopeptidase domain 12)
- WDR27 (WD repeat domain 27)
- TMEM138 (transmembrane protein 138)
- MRTFA (myocardin related transcription factor A)
- TNFRSF9 (TNF receptor superfamily member 9)
- CPA4 (carboxypeptidase A4)
- CCL26 (C-C motif chemokine ligand 26)
- CXCL12 (C-X-C motif chemokine ligand 12)
- NKX2-5 (NK2 homeobox 5)
- LOC100292680
- NDUFB5 (NADH:ubiquinone oxidoreductase subunit B5)
- LOC387895
- PKD1L1-AS1 (PKD1L1 antisense RNA 1)
- TIE1 (tyrosine kinase with immunoglobulin like and EGF like domains 1)
- TSPAN2 (tetraspanin 2)
- JPH3 (junctophilin 3)
- PSMD2 (proteasome 26S subunit ubiquitin receptor, non-ATPase 2)
- KIRREL3 (kirre like nephrin family adhesion molecule 3)
- CYB561A3 (cytochrome b561 family member A3)
- ARSI (arylsulfatase family member I)
- ATP11B (ATPase phospholipid transporting 11B (putative))
- LOC100287558
- DCUN1D1 (defective in cullin neddylation 1 domain containing 1)
- TRIM62 (tripartite motif containing 62)
- LINC01711 (long independently transcribed non-coding RNA 1711)
- PLPP4 (phospholipid phosphatase 4)
- EGR2 (early growth response 2)
- RGS11 (regulator of G protein signaling 11)
- DVL3 (dishevelled segment polarity protein 3)
- PCDHB12 (protocadherin beta 12)
- LOC100505729
- SYNDIG1 (synapse differentiation inducing 1)
- CRISPLD2 (cysteine rich secretory protein LCCL domain containing 2)
- SEC14L2 (SEC14 like lipid binding 2)
- AP2M1 (adaptor related protein complex 2 subunit mu 1)
- PARL (presenilin associated rhomboid like)
- ADAMTS16 (ADAM metallopeptidase with thrombospondin type 1 motif 16)
- LOC100505668
- FXR1 (FMR1 autosomal homolog 1)
- ROS1 (ROS proto-oncogene 1, receptor tyrosine kinase)
- NCKAP5 (NCK associated protein 5)
- ARL15 (ARF like GTPase 15)
- MMP9 (matrix metallopeptidase 9)
- HOATZ (HOATZ cilia and flagella associated protein)
- MRPL47 (mitochondrial ribosomal protein L47)
- EPHB1 (EPH receptor B1)
- P4HA3 (prolyl 4-hydroxylase subunit alpha 3)
- LOC149773
- FPR1 (formyl peptide receptor 1)
- NAA11 (N-alpha-acetyltransferase 11, NatA catalytic subunit)
- OLFML2B (olfactomedin like 2B)
- KCNMA1 (potassium calcium-activated channel subfamily M alpha 1)
- RASD2 (RASD family member 2)
- CHST4 (carbohydrate sulfotransferase 4)
- CLSTN2 (calsyntenin 2)
- PADI3 (peptidyl arginine deiminase 3)
- ZNF365 (zinc finger protein 365)
- LINC01561 (long independently transcribed non-coding RNA 1561)
- PIK3CA (phosphatidylinositol-4,5-bisphosphate 3-kinase catalytic subunit alpha)
- YEATS2 (YEATS domain containing 2)
- CALB2 (calbindin 2)
- SLCO2A1 (solute carrier organic anion transporter family member 2A1)
- CILP (cartilage intermediate layer protein)
- FLJ31356
- MAGEA11 (MAGE family member A11)
- COL15A1 (collagen type XV alpha 1 chain)
- TTC14 (tetratricopeptide repeat domain 14)
- VPS8 (VPS8 subunit of CORVET complex)
